# IRF7 (interferon regulatory factor 7)

Organism: Homo sapiens
Source: ChEA3, Enrichr query co-occurrence library
Content: the 300 genes that most often appear with the factor in gene lists submitted for enrichment analysis

Co-occurring genes (299):
ISG15 IFIT3 IFIT1 RSAD2 IFI44 OASL USP18 STAT1 OAS2 IFIT2 RTP4 MX1 XAF1 CXCL10 IFIH1 IFITM3 OAS3 IFI35 LGALS3BP BST2 IRF9 PARP14 ISG20 RIGI DDX60
CMPK2 GBP2 MX2 DHX58 PARP9 SEC14L2 IRF1 UBE2L6 SAMD9L STAT2 PSMB9 HERC6 PARP12 OAS1 ZBP1 LY6E EPSTI1 HELZ2 PSMB8 IFI27 IFITM1 GBP4 CCL5 IFI44L EIF2AK2
ATF3 GBP3 DTX3L TNFSF10 SP110 IFI6 CDKN1A ICAM1 PLSCR1 B2M CCL2 EGR1 CD74 SP100 FOS CD274 NLRC5 CTSS LGALS9 NMI SOCS3 HMOX1 LGALS13 BHLHE40 TNFAIP3
RNF213 AURKB GBP5 UBA7 SLFN5 BCL3 MT2A C3 HOOK2 IFITM2 IL1B LCN2 SAMHD1 JUNB IRF8 NFKBIA TRIM21 PTGS2 PSMB10 CFB JUN CD44 CXXC1 SEC14L3 GADD45B
ZFP36 SLC15A3 DUSP12 LGALS3 CD14 PARP10 TNFAIP2 DDIT4 TINAGL1 CEBPB CASP4 CASP1 SERPING1 GBP1 IL1RN TXNIP TGFBI HERC5 GCH1 TGM2 PML IRGM KLF4 IER3 S100A9
ZNFX1 NAMPT S100A8 SLC38A1 PLAUR NCOA3 CXCR4 TIMP1 ADM BIRC3 IL6 DLEC1 IFI30 BATF2 TLR2 ADAR CD68 MLKL PSME2 LAP3 WARS1 SERPINE1 THBS1 CEBPD FCER1G
UPP1 NFKBIZ GRN ITGB2 SGK1 TAPBP SOCS1 MYD88 NUPR1 CTSC TMEM140 IFI16 RELB GDF15 CSTB TRIM25 BCL6 C1QB SHISA5 KLF6 LGALS1 STAT3 DUSP5 FGL2 VIM
S100A4 GBP6 ITM2C TRIM22 RGS2 UNC93B1 CXCL2 THEMIS2 TYROBP PXDN HSPB1 TNFSF13B CORO1A TENT5A CYBB TNFRSF1B CCN2 CAPG S100A6 MPEG1 MAFB RGS1 LYN CXCL9 MAFF
SELL ANXA1 CD38 CTSH TNF NFKB2 PLEK DUSP6 CXCL16 ANGPTL4 CYBA TYMP TOX4 MYC SLPI TLR3 PMAIP1 PSME1 ZC3HAV1 ADAM8 EGR2 DDR2 C1QA ANXA2 CD83
APOE MXD1 NFIL3 HCK LONP1 MMP9 LAMP3 GBP7 NR4A1 FN1 CCND1 KLF2 GPNMB FXYD5 RAC2 LAPTM5 BTG2 IL7R FABP5P1 SRGN SAMD9 CSRNP1 CSF1 LGMN MAP3K8
VCAM1 NDRG1 C3AR1 HOOK3 ID3 FYB1 VEGFA CLEC7A IL10RA PRNP CD69 CXCL1 ID2 TCIRG1 C1QC TSPO IL15 PPP1R15A MARCKSL1 EMP1 FOSB ABCA1 CCR1 GADD45A PIK3AP1
ID1 CD86 APOL6 CD40 ALOX5AP CCL4 SOD2 SERPINB9 PTPRC XDH GLRX IGFBP3 FASN RHOB GSN SLC7A5 LY86 NPPC SLC7A11 SMIM29 CD53 PLIN2 SLC2A1 ARHGDIB
